Organism: Homo sapiens
Source: DisGeNET, all sources
Class: Congenital Abnormality

Score 0.3 or more (2):
NDP, FZD4

Score 0.1 to 0.3 (4):
MAOA MAOB PRSS23 TSPAN12

Score below 0.1, mostly text-mined (49):
- APOE (apolipoprotein E)
- CTNNB1 (catenin beta 1)
- OAT (ornithine aminotransferase)
- AGT (angiotensinogen)
- AHR (aryl hydrocarbon receptor)
- BCHE (butyrylcholinesterase)
- BNIP3 (BCL2 interacting protein 3)
- C9 (complement C9)
- CD38 (CD38 molecule)
- CD59 (CD59 molecule (CD59 blood group))
- CEACAM5 (CEA cell adhesion molecule 5)
- CEACAM3 (CEA cell adhesion molecule 3)
- CEACAM7 (CEA cell adhesion molecule 7)
- CRK (CRK proto-oncogene, adaptor protein)
- MAPK14 (mitogen-activated protein kinase 14)
- EPHB2 (EPH receptor B2)
- GCG (glucagon)
- IGF1 (insulin like growth factor 1)
- IL18 (interleukin 18)
- CD82 (CD82 molecule)
- KIR2DL1 (killer cell immunoglobulin like receptor, two Ig domains and long cytoplasmic tail 1)
- KRAS (KRas proto-oncogene, GTPase)
- LRP5 (LDL receptor related protein 5)
- MMP7 (matrix metallopeptidase 7)
- MMP9 (matrix metallopeptidase 9)
- PLAU (plasminogen activator, urokinase)
- MAPK1 (mitogen-activated protein kinase 1)
- MAPK8 (mitogen-activated protein kinase 8)
- PSG2 (pregnancy specific beta-1-glycoprotein 2)
- SOD1 (superoxide dismutase 1)
- STAT3 (signal transducer and activator of transcription 3)
- SYP (synaptophysin)
- TP53 (tumor protein p53)
- AIMP2 (aminoacyl tRNA synthetase complex interacting multifunctional protein 2)
- GRAP2 (GRB2 related adaptor protein 2)
- AHSA1 (activator of HSP90 ATPase activity 1)
- RNF19A (ring finger protein 19A, RBR E3 ubiquitin protein ligase)
- POLDIP2 (DNA polymerase delta interacting protein 2)
- REM1 (RRAD and GEM like GTPase 1)
- IL22 (interleukin 22)
- CMAS (cytidine monophosphate N-acetylneuraminic acid synthetase)
- HMCES (5-hydroxymethylcytosine binding, ES cell specific)
- IL21 (interleukin 21)
- EFHC2 (EF-hand domain containing 2)
- NLRP3 (NLR family pyrin domain containing 3)
- MIR15A (microRNA 15a)
- MIR203A (microRNA 203a)
- MIR652 (microRNA 652)
- RRM2P3 (ribonucleotide reductase M2 polypeptide pseudogene 3)

Disease: Norrie disease
UMLS: C0266526
